microRNA set: PLOD1
Species: Homo sapiens
Database: miEAA, NPInter mature

microRNAs (17):
- hsa-miR-511-5p
- hsa-miR-219a-1-3p
- hsa-miR-3198
- hsa-miR-149-3p
- hsa-miR-3127-5p
- hsa-miR-200c-3p
- hsa-miR-298
- hsa-miR-650
- hsa-miR-548o-3p
- hsa-miR-1323
- hsa-miR-4309
- hsa-miR-1827
- hsa-miR-612
- hsa-miR-4294
- hsa-miR-23b-3p
- hsa-miR-4270
- hsa-miR-548q
